Organism: Homo sapiens
Source: Rat Genome Database disease ontology annotations
Evidence codes: IAGP association of genotype and phenotype

Genes annotated directly (1):
- MYOD1 (myogenic differentiation 1): IAGP from ClinVar; IAGP from OMIM; IAGP from ClinVar PMID:25741868; 1 more

Disease: congenital myopathy 17
A congenital myopathy that is characterized by hypotonia and respiratory insufficiency present at birth with associated with high diaphragmatic dome on imaging and that has material basis in homozygous mutation in the MYOD1 gene on chromosome 11p15.
Identifier: DOID:0081349
Synonyms: CMYO17; CMYP17; congenital myopathy with diaphragmatic defects, respiratory insufficiency, and dysmorphic facies; MYOD1-RELATED CONDITION; MYODRIF; MYOPATHY, CONGENITAL, DUE TO MYOD1 DEFICIENCY
Parent terms: is a autosomal recessive disease; is a congenital myopathy; is a respiratory failure; is a Facies
